# alaval

Organism: Homo sapiens
Source: Harmonizome dataset GeneRIF Biological Term Annotations
Set type: biological term
Association: gene-biological term associations from literature-supported statements describing functions of genes
Measurement: association by literature curation

Genes (8):
PLA2G7 MTHFR PON1 CD24 PON2 NOS3 SOD2 LRP5
